# Cd99l2

Organism: Mus musculus
Source: miEAA, miRTarBase mature

microRNAs (6):
- mmu-miR-324-3p
- mmu-miR-208a-5p
- mmu-miR-136-5p
- mmu-miR-26a-5p
- mmu-miR-1941-3p
- mmu-miR-223-3p
